SPI1 K562 HG19
Homo sapiens, ChEA3, ENCODE ChIP-seq library

Content: genes bound by the factor in one ENCODE ChIP-seq experiment

Putative targets (1417):
AAAS ABCA11P ABCA15P ABCB7 ABCD4 ABCE1 ABCG1 ABHD17A ABHD8 ABI1 ABRAXAS2 ABT1 ACAD10 ACBD3 ACOT13 ACSM3 ACTB ACTR3 ADPRS ADRB2 AFG2A AFG2B AGO3 AGPAT1 AGPAT4
AHCYL1 AHCYL2 AIMP2 AK9 AKT1S1 AKT2 ALDH9A1 ALG3 ALKBH4 ALKBH5 ANKLE1 ANKRD13A ANKRD2 ANKRD34A ANKRD40 ANKRD42 ANP32B AP1B1 AP2A1 AP4B1 AP4E1 APBB1IP APOBR APOM APPL2
AQR ARF3 ARF6 ARFIP2 ARFRP1 ARHGAP1 ARHGAP25 ARHGDIA ARHGEF2 ARL16 ARL2BP ARL5A ARL6IP5 ARPC1B ARPC2 ARPC3 ARPC4 ARPC4-TTLL3 ARPC5 ARPP19 ASCC2 ASXL2 ATAD3A ATAD3B ATG4C
ATG5 ATG7 ATP13A1 ATP1A1 ATP5F1E ATP6V0D1 ATP6V1A ATP6V1E1 ATP6V1H ATXN7L3B AURKA AURKAIP1 AZI2 AZIN1 B9D2 BAG4 BBIP1 BBS10 BBS4 BCAS3 BCLAF1 BECN1 BET1L BFAR BFSP1
BIRC2 BIRC3 BLTP3A BOD1L1 BOLA2 BOLA2B BRAP BRD3OS BRIX1 BST2 BTBD10 BTD BTF3 BTG1 BTG2 BTK BUB1 BUD31 BYSL C1RL CAGE1 CAMKV CAMP CAP1 CAPZA2
CARD8-AS1 CARD9 CASC3 CATSPERG CBFA2T3 CBR4 CC2D1A CC2D1B CCAR2 CCDC116 CCDC126 CCDC137 CCDC28A CCDC59 CCDC83 CCDC9 CCND3 CCNG1 CCNI CCNL1 CCNT2 CCRL2 CCT4 CCT5 CCZ1
CCZ1B CD207 CD2BP2 CD33 CD37 CD46 CD52 CD68 CDC26 CDC42 CDCA5 CDHR2 CDK1 CDK11A CDK11B CDK5RAP3 CDK7 CDKL3 CDKN2AIP CDT1 CEACAM21 CENPL CENPP CENPQ CENPS
CENPS-CORT CEP20 CEP95 CERS5 CFAP57 CFP CGB1 CGB2 CGGBP1 CHCHD2 CHCHD5 CHD9 CHEK2 CHMP1B CHPF2 CIAO3 CIAPIN1 CIB1 CIP2A CIRSR CLASRP CLDND1 CLECL1 CLINT1 CLK2
CLNK CLP1 CLTA CLTB CMTR2 CNOT10 CNPPD1 CNPY3 CNST COA5 COG8 COMMD6 COPS7A COPS7B COQ10A COQ7 COQ8A COQ9 COX16 COX6A1 COX7C COX8A CPLANE2 CR1L CRADD
CRCP CREB3 CRIPT CRYBB1 CRYZL1 CSE1L CSKMT CSNK1A1 CSNK1D CSNK1G1 CSTF1 CT45A1 CT45A2 CT45A3 CT45A5 CT45A6 CTDNEP1 CTNNBL1 CTSS CTU1 CUL7 CWC22 CYB5R4 CYB5R5 CYTH4
CYTOR DARS2 DAZAP2 DBNL DBR1 DCAF16 DCBLD1 DCLRE1B DCP2 DCTD DCTN5 DCXR DDOST DDTL DDX18 DDX21 DDX24 DELE1 DENND1B DET1 DGUOK DHDDS DHX34 DHX36 DHX38
DHX8 DIAPH1 DIMT1 DNAAF5 DNAJB9 DNAJC13 DNAL4 DNASE2 DOCK2 DPAGT1 DPEP2 DPP3 DPY19L3 DRC3 DTL DTX2 DUSP5 DUSP5P1 DYNC1I1 DYNC1I2 DYNLL1 DYNLRB2 DYNLT2 DYNLT4 DYRK3
E2F4 E2F8 EAPP ECD ECE2 EDC4 EDEM1 EEA1 EEF2KMT EFCAB14 EFHD2 EGFL7 EIF1AD EIF2B1 EIF2B3 EIF3A EIF3C EIF3I EIF3K EIF3M EIF4A3 EIF4E2 EIF4H EIF5A EIF6
EIPR1 ELAC1 ELF1 ELOC ELOVL1 ELOVL6 ELP2 EMC1 EME1 EMG1 EMP3 ENO1-AS1 ENTR1 EP300 ERCC1 ERP29 ERV3-1 ETAA1 ETF1 ETV1 ETV3 EXD3 EXOC1 EXOC2 EXOC3
EXOC4 EXOC7 EXOC8 EXOSC3 EXOSC4 EXOSC5 EXOSC6 EXOSC9 EZR F11R FABP5P3 FAF1 FAM110A FAM120AOS FAM120B FAM149B1 FAM168B FAM204A FAM27B FAM32A FAM3C FAM50B FAM86B1 FAM86B2 FAM86DP
FAM86EP FANCF FASTKD1 FAU FBH1 FBXL19-AS1 FBXL6 FBXL9P FBXO28 FBXO34 FBXO38 FBXO48 FBXO6 FBXW2 FCGR2A FCGR2B FCGR2C FEM1A FEN1 FGD2 FIG4 FKBPL FMNL1 FNBP4 FNTA
FOXRED1 FRG1BP FTL FUBP1 FUCA1 FYRD1 G2E3 G3BP1 GABARAP GABPA GABPB1-IT1 GAK GALE GALNT6 GAPVD1 GATAD1 GBA1LP GBGT1 GCC2 GDAP2 GDI2 GEMIN6 GGA1 GLA GLT8D1
GLTP GLUL GLYCTK GM2A GMNN GMPPB GNAI3 GNL2 GOLGA2 GOLGB1 GORAB GP6 GPBP1 GPBP1L1 GPN2 GRAMD1C GRN GRSF1 GSK3B GSTCD GTF2A2 GTF2E2 GTF2F2 GTF2H1 GTF2H3
GTPBP10 GUSBP1 GUSBP4 H2AC17 H2BC12 H2BC15 H3-3B H4C11 H4C12 H4C9 HACL1 HAX1 HBG1 HBG2 HDDC2 HEBP2 HELQ HEPH HERC1 HERC2 HERC2P2 HERC2P3 HERPUD1 HERPUD2 HGS
HIGD2B HM13 HMGCL HMGCS1 HMGN4 HNMT HNRNPA0 HNRNPA3 HNRNPD HNRNPH2 HNRNPK HNRNPUL1 HNRNPUL2 HNRNPUL2-BSCL2 HPS5 HSBP1 HSCB HSD17B11 HSPE1 HSPE1-MOB4 HSPH1 IBA57 ICAM1 ICE2 ID3
IER2 IFI27L1 IGBP1 IGSF3 IK IKBKB IKBKG IKZF1 IKZF4 IL6R INCENP ING4 INO80C INPP5D INTS12 INTS7 IPCEF1 IQGAP1 IQGAP3 IRAK1 IRAK4 IRF2 IRF2BPL IRF7 ITCH
ITFG2 ITGAM ITGAV ITGB1 JKAMP JOSD2 KAT5 KAT8 KCNH1 KDM1B KDM3B KHDC4 KHNYN KIAA1586 KIF18B KIF2C KIF3B KLHL28 KNTC1 KPNA4 KPNB1 KRABD4 KRCC1 KRT8 KXD1
KYAT1 LACTB LARS1 LCMT2 LCP1 LCP2 LDHB LEKR1 LEPROTL1 LGALS9B LGALS9C LIAS LILRA2 LILRA4 LILRA6 LILRB3 LINC00477 LINS1 LLPH LMBR1L LMBRD2 LRIF1 LRIG2 LRP10 LRRC25
LRRC59 LRRC8A LRRK1 LRWD1 LSM4 LTBR LTN1 LUC7L2 LUZP6 LYL1 LYN LYPLA2 LYPLAL1 LYRM2 LYSMD1 LYZ M6PR MAGEB2 MAGEH1 MAGOH MAN1A2 MAP1LC3B MAP3K20 MAP3K8 MAP4
MAPDA MAPK1IP1L MARCHF6 MARF1 MARS1 MBD5 MBTD1 MC1R MCL1 MCM8 MCTS1 MDC1 MDH2 MEAF6 MED1 MED10 MED15 MED18 MED20 MED30 MED7 MED8 MEIS2 METAP1 MGAT2
MICOS10 MICU2 MIMS1 MINDY1 MIR1281 MIR196A1 MIR223 MIR3160-1 MIR3160-2 MIR320A MIR3655 MIR4453 MIR4453HG MIR4530 MIR4706 MIR4736 MIR4797 MIR484 MIR611 MIR663A MIR718 MLKL MLXIP MMAA MMADHC
MMRN2 MMUT MOB1B MORC3 MPV17 MR1 MRFAP1 MRPL1 MRPL24 MRPL27 MRPL40 MRPL44 MRPL49 MRPL58 MRPS10 MRPS18C MRTO4 MSL2 MSRB1 MTERF1 MTF1 MTFR1L MTFR2 MTIF3 MTMR14
MTMR9 MTPN MTRNR2L8 MYD88 MYL12B MYL6 MYO19 MZF1 NAIF1 NBPF11 NCAPG NCBP2 NCEH1 NCF1 NCF1B NCF1C NCF4 NCKAP1L NCKAP5L NDC1 NDE1 NDN NDUFA13 NDUFA2 NDUFA7
NDUFB9 NDUFS8 NDUFV1 NEAT1 NEK2 NEK4 NEK8 NELFB NEMP2 NFKBIA NGDN NGRN NHLRC4 NHP2 NIBAN1 NIBAN3 NIF3L1 NIP7 NIPBL NLRP2 NME1 NME1-NME2 NOA1 NOC2L NOL12
NOL8 NOSIP NPEPPS NR1H2 NRBF2 NRGN NSMCE2 NSUN5 NSUN5P1 NSUN5P2 NUDT13 NUDT18 NUDT22 NUDT6 NUF2 NUP155 NUP214 NXF1 OMA1 OPA1 OPRL1 ORAI3 ORC3 ORC4 OSBPL2
OSGIN1 OSTF1 OSTM1 OTUB1 OVCA2 PABPC1 PACC1 PAFAH1B2 PAFAH2 PAIP2 PAK2 PALB2 PANK2 PARG PARS2 PATZ1 PAXBP1-AS1 PBX2 PBXIP1 PCED1A PCED1B PCMT1 PCNP PCSK7 PCYT1A
PDCD10 PDF PDIA4 PDPR PDXK PEX26 PEX6 PEX7 PFDN5 PGAM5 PGAP6 PGGT1B PGK1 PGS1 PHACTR4 PHB2 PHF14 PICALM PIGF PIGM PIGW PIH1D1 PIK3CD PIK3CG PILRB
PIWIL4 PKIB PLAGL1 PLCB2 PLEKHG1 PLEKHM1P1 PLOD3 PLPP6 PLSCR1 PLVAP PMFBP1 PML PMPCA PMS2 PMS2P3 PMS2P4 PMS2P5 POGZ POLD4 POLDIP2 POLG POLR1C POLR2C POLR2G POLR2J4
POLR2M POLR3D POLR3E POLR3GL POM121 POM121L10P POM121L1P POM121L4P POM121L8P POM121L9P PON2 PPIL3 PPM1F PPM1G PPP1CC PPP1R12A PPP1R7 PPP2R1A PPP2R5C PPP4R3B PRAME PRDX5 PRIM2 PRKAB1 PRKD2
PRMT7 PROS1 PRP4K PRPF4 PRPF6 PRR14L PRSS50 PRTN3 PRUNE1 PSD4 PSENEN PSMA5 PSMB10 PSMB3 PSMB4 PSMD7 PSME3IP1 PTPN1 PTPN11 PTPN18 PTPN4 PTPN6 PTS PUS1 PYCARD
PYCR2 PYROXD1 QPCTL RAB1A RAB27A RAB32 RAB40C RAB4B RAB4B-EGLN2 RAB5A RAB5C RABGEF1 RABL2B RAC1 RAD1 RAD51 RAD51C RAET1G RALB RAMAC RARS2 RASGRP4 RBBP5 RBM34 RBM8A
RBMX RER1 RFC5 RFTN1 RGS14 RGS19 RGS5 RHCE RHD RHOG RILPL2 RINL RINT1 RIOK1 RMI1 RMND1 RNF111 RNF168 RNF181 RNF20 RNF4 RNGTT RNMT RP2 RPA2
RPAP3 RPE RPL13 RPL17 RPL18A RPL22L1 RPL23 RPL27 RPL28 RPL35 RPL36A RPL36A-HNRNPH2 RPL36AL RPL37 RPL37A RPL38 RPL4 RPL41 RPL6 RPL7 RPL8 RPL9 RPN2 RPP38 RPS11
RPS13 RPS15 RPS16 RPS17 RPS19 RPS19BP1 RPS20 RPS21 RPS25 RPS27 RPS28 RPS3 RPS3A RPS6 RPUSD3 RRN3P3 RRP12 RRP7A RSL1D1 RSL24D1 RSPH14 RSPH3 RTCA RTN4 RWDD2A
RWDD3 RWDD4 RYR1 SAGE1 SAMSN1 SART3 SASS6 SBDSP1 SBNO2 SCAF8 SCAMP1 SCAMP3 SCAMP5 SCARNA2 SCFD2 SCIMP SCLT1 SCNM1 SCO1 SCRN3 SDHAF1 SDHAF3 SDHC SDHD SEC14L1
SEC22B SEC24C SEMA6B SEMA7A SERINC1 SERINC5 SERP1 SERPINB1 SETDB1 SETX SF3B1 SGTA SH2B3 SH3BGR SHC1 SHQ1 SIGLEC10 SIGLEC6 SIPA1L3 SIRT6 SKP2 SLA2 SLC12A4 SLC13A3 SLC25A15
SLC25A32 SLC30A6 SLC35A2 SLC35B2 SLC35B3 SLC38A10 SLC39A11 SLC4A2 SLC52A2 SLC7A6OS SLX1A SLX1A-SULT1A3 SLX1B SLX1B-SULT1A4 SMG7 SMG7-AS1 SMG8 SMN1 SMN2 SMPD1 SMUG1 SNAR-B1 SNAR-B2 SNAR-C1 SNAR-C2
SNAR-C3 SNAR-C4 SNAR-C5 SNAR-G1 SNAR-G2 SNF8 SNHG20 SNHG7 SNIP1 SNRNP48 SNRPE SNX3 SNX9 SOCS4 SP100 SP110 SPA17 SPACA5 SPATA20 SPATA4 SPATC1 SPDYE7P SPI1 SPMIP8 SPPL2A
SPRED2 SRFBP1 SRP72 SRPRA SRRM1 SRRT SRSF10 SRSF4 SRSF9 SSBP1 SSR2 ST20 ST6GALNAC1 STAG3L1 STAG3L2 STAG3L3 STAG3L4 STAP1 STARD3 STAT2 STK11IP STK38 STK4 STOML2 STRADA
STRADB STX10 STX12 STX6 STYXL1 SUB1 SUMO1 SUPT4H1 SUZ12 SVOP SWI5 SWT1 SYAP1 SYF2 SYK SYNCRIP SYNGR2 SYNJ1 SYS1 SYT11 SZT2 TAF1 TAF1C TAF2 TAF5
TAF7 TAL2 TAOK2 TATDN1 TBC1D17 TBC1D23 TBCC TBL3 TBX1 TBX18 TCOF1 TCP1 TDG TDP2 TEKT4P2 TENT2 TESPA1 TFB1M TFB2M TFG TGDS TGOLN2 THAP1 THAP2 THAP5
THAP9 TICAM2 TIGD1 TIGD7 TIMELESS TIMM10 TIMM10B TIMM17A TIMM23 TIMM8B TIMM9 TLN1 TM2D3 TM9SF1 TMBIM6 TMCO1 TMEM116 TMEM175 TMEM184C TMEM208 TMEM222 TMEM234 TMEM33 TMEM39A TMEM41B
TMEM91 TMEM9B TMOD3 TMOD4 TMPPE TMUB2 TMX1 TNFRSF10A TNPO3 TNS2 TOMM20 TOMM5 TOP3A TOR1A TOR1B TPD52L2 TPI1P2 TPP2 TPR TRA2B TRAFD1 TRAK2 TRAPPC11 TRAPPC4 TRAPPC6B
TRAPPC8 TREML2 TRIB1 TRIM59 TRIM6 TRIM6-TRIM34 TRMT112 TRMT13 TRMT1L TRMT2A TRMT6 TRNT1 TRPT1 TRUB1 TSC22D4 TSEN34 TSG101 TSLIG1 TTC1 TTC23L TTC32 TTC39B TTF1 TUBA1C TUSC2
TUT1 TVP23B TYW1 TYW1B TYW2 U2AF1L4 UBA52 UBAC1 UBAC2-AS1 UBAP1 UBE2E1 UBE2S UBE4B UBP1 UBR2 UBXN1 UBXN8 UCA1 UFL1 UFM1 UGGT1 UHRF2 ULK4 UNC45A UNC50
UNC93B1 UPF2 UPP1 USE1 USF1 USP16 USP3 USP32 USP38 USP39 USP4 UTP14A UTP23 UTP25 UTP3 UTP6 VAC14 VAMP8 VAV1 VCPIP1 VIRMA VMA12 VNN2 VPS13C VPS16
VPS39 VPS41 VPS4B VPS8 VTA1 VTN VTRNA1-2 WASF2 WASH5P WASH7P WASHC2A WASHC2C WASHC2EP WASHC5 WBP2 WDHD1 WDR25 WDR3 WDR43 WDR55 WDR70 WDR73 WFDC10A WRAP53 WRAP73
XKR7 XRN2 YBEY YIPF3 YIPF4 YKT6 YRDC YTHDF3 YWHAB YWHAE ZBED11 ZBED8L ZBTB1 ZBTB37 ZBTB5 ZBTB6 ZC3H10 ZC3HC1 ZFAND2A ZFP37 ZFP62 ZFPL1 ZFYVE16 ZKSCAN3 ZKSCAN4
ZMYND8 ZNF100 ZNF112 ZNF16 ZNF175 ZNF180 ZNF182 ZNF195 ZNF213 ZNF221 ZNF224 ZNF225 ZNF226 ZNF227 ZNF230 ZNF234 ZNF235 ZNF248 ZNF254 ZNF274 ZNF284 ZNF3 ZNF317 ZNF321P ZNF333
ZNF35 ZNF350 ZNF384 ZNF385A ZNF397 ZNF398 ZNF408 ZNF425 ZNF44 ZNF443 ZNF45 ZNF451 ZNF460 ZNF468 ZNF473 ZNF474 ZNF484 ZNF485 ZNF487 ZNF496 ZNF512 ZNF518A ZNF519 ZNF557 ZNF562
ZNF564 ZNF569 ZNF595 ZNF596 ZNF598 ZNF611 ZNF622 ZNF626 ZNF646 ZNF655 ZNF668 ZNF674 ZNF675 ZNF684 ZNF695 ZNF709 ZNF718 ZNF740 ZNF75A ZNF766 ZNF780A ZNF780B ZNF788P ZNF799 ZNF800
ZNF808 ZNF81 ZNF850 ZNF862 ZNF91 ZNG1C ZNG1E ZNG1F ZNHIT1 ZPR1 ZRANB2 ZSCAN12 ZSCAN20 ZSWIM3 ZSWIM6 ZSWIM8 ZUP1
